Organism: Homo sapiens
Source: ChEA3 tissue library, brain
Content: genes co-expressed with the factor in samples of this tissue

Co-expressed genes (300):
KB-1517D11.2 CTD-2160D9.1 RP11-1079K10.1 RP1-203P18.1 SOST AK2P2 RP11-56P9.4 WNT2B CTD-2518G19.1 COLEC12 RP11-124D9.1 TPT1 RPL35AP SUPT4H1P1 RPS14 RPS10P14 CLUL1 TOB2P1 PHB1P20 FSCN2 ALB EGFL6 CALM2P4 MTCO1P11 RP11-356M17.1
RPLP1 CH17-13I23.1 LYPLA1P1 LRRC18 RPSAP32 AQP12A WLS RP13-383K5.4 RPS15 RPS18 RP11-389C8.1 DLK1 RP11-328C8.2 RPLP2 RP11-342F21.1 SERF2 RCN1 RPL37 RAC1P1 RPL27 RP11-404K5.1 RPL21P126 RPL23AP26 GSTA2 RPL15
RPL18 SPTSSA MTRF1LP2 HNRNPA1P58 OR4F2P CRABP2 SNX22 PSMD7P1 EI24 RP11-434D12.1 ATP6V1C2 OR7E25P RP11-155G14.1 TBXT RPS2P35 OR7E37P RP11-302B13.5 SCAND1 SNTB1 RPL35 ATP6V1G3 BAMBI KLKB1 RP11-163O19.16 CTD-2186M15.1
AQP12B RP4-800M22.1 SEC11B RPS16 GAS1 C11orf91 TPM1 HMGB1P11 AC004967.7 RPS10 RPL26P35 GDPGP1 CCDC87 RPL31 PRSS35 RPS5 RPL21P119 MAVS RP11-169K16.8 PAGE2B UBA52 SINHCAFP3 CTB-50L17.2 RPL3P4 COMMD6
UBE2I RPL32 TUBB1 RPL35P9 GALNT12 C3orf80 HMGN1 SDC2 RPL36AP6 LRRC77P SPARC RPS17 RP11-10G12.1 FAU LRATD2 PNKP RP11-464D20.2 GNG11 FTLP4 LSM7 RDH10 RPSAP15 IER3 MTND5P12 RPL27A
MS4A6A RP11-107F6.4 LPAR4 RP6-43L17.2 HIGD2A RP11-318A15.7 DAQB-143M3.10 PKMYT1 PLAC9 PPT2-EGFL8 XXBAC-BCX105D18.9 RPL18A RPL19 C1orf122 MSX1 BTBD9 CITED2 BRI3 TPBG RPL21P24 RNF145 RCN2 RP11-16L9.1 OR7E99P RP11-275I14.2
NODAL RPL17-C18orf32 HNRNPA1P13 RPL13AP3 RPL36A RPL17 BMPR1AP1 CBLN1 LRRC69 SERBP1 RPL11 ATP11C FAM110A COTL1 FGF23 CANT1 IL9R RPL37P23 OR7E29P TXNL4A TXNP1 SLC25A3 NPIPA3 TSR3 UBL5
RPL13 RP11-956J14.2 MTND4P20 ALYREF GCC1 OR7E103P CYP1B1 RP11-424C20.2 LIPK METRNL CACYBPP2 RP11-405L18.4 TNNT1 RP11-89K18.1 RP11-941H19.2 RPS28 CDKN2B RPL35A TMEM161A RP11-16E18.1 OR7E104P AP000354.2 SLX9 TMEM64 RPS20
RP11-389O22.5 RASL11B NAP1L1 ASCL1 RPL9P28 AL022237.3 PTMAP2 RPL7P13 NACA CTB-96E2.2 CALM2P3 CKAP4 RPL36 RPL10A RPS8 DMAC1 PPIAP26 RPL22 DHRS12 PPT2 HMGN1P26 EIF4BP9 NTF6G EFNB1 APCDD1
RP11-183G22.1 IL12A ELAVL1 LLNLR-304A6.2 RPS25 AC006262.11 RPS4XP16 CNNM2 RPL8 ATP5F1E RPL18P13 RP4-612B18.1 FXN RPL36AP45 SMIM11B OR4F5 AC005300.5 ID1 RP5-1118D24.2 NXN RPS12 CTC-327F10.1 CTB-47B8.1 GADD45A OR5I1
AC024592.12 TRAF4 PANX1 RP13-644M16.5 RP11-7D5.2 BTF3 TCEAL8 RPL13P2 RP11-452G18.2 RPS20P10 ITIH1 SELENOH AC090498.1 PPP1CA POLR2E BEX3 LIAT1 RP4-799G3.1 MAPKAPK2 RPL12 CXorf51A RP11-229M1.2 COL18A1 CTB-63M22.1 FSTL1
CCL2 NHP2 RPS4X AC020983.5 RSPO1 TOP1 YBX1P2 NTF4 YBX1 RPS26P55 ANKRD18DP RPL5P2 GS1-54N10.1 UQCR11 RSPO3 RP11-11A9.2 RP11-977G19.10 OR4D7P CEACAMP4 RP11-406A20.5 AOC1 RNASE12 RP11-44N17.2 RPL5P17 PADI4

Transcription factor: MEOX1 (mesenchyme homeobox 1)
